Organism: Arabidopsis thaliana
Source: Gene Ontology annotations
Aspect: biological process
Further genes annotated only to more specific terms: 382
Evidence codes: IEA electronic annotation

Genes annotated directly: involved in, IEA (45):
AT1G10090, AT1G11960, AT1G16310, AT1G32090, AT1G45170, AT1G51610, AT1G62320, AT1G69450, AT1G70480, AT1G79520, AT2G47830, AT3G12100, AT3G21620, AT3G54510, AT4G02900, AT4G04340, AT4G15430, AT4G22120, AT4G35870, AT5G17850, AT5G42960, CAX7, CAX9, CCX4, CNGC1,
CNGC12, CNGC4, CNGC5, CNGC6, DND1, ERD4, GLR1.1, GLR1.4, HMA1, HMA2, HMA3, HMA4, HMA5, HYP1, MTP11, NAT12, PAA2, PDE135, RAN1, RXW8

GO term: monoatomic cation transmembrane transport
The process in which a monoatomic cation is transported across a membrane. Monatomic cations (also called simple cations) are positively charged ions consisting of exactly one atom.
Identifier: GO:0098655
Parent terms: is a monoatomic cation transport; is a monoatomic ion transmembrane transport
Child terms with annotated genes: cobalt ion transport (2); iron ion transmembrane transport (34); copper ion transmembrane transport (12); nickel cation transmembrane transport (1); sodium ion transmembrane transport (13); cadmium ion transmembrane transport (8); calcium ion transmembrane transport (105); manganese ion transmembrane transport (26); zinc ion transmembrane transport (26); potassium ion transmembrane transport (65); lithium ion transmembrane transport (1); proton transmembrane transport (182); magnesium ion transmembrane transport (21)
